PPP2R2D
Homo sapiens, Enrichr library BioPlex 2017

Set type: proteins that physically interact with the named protein or belong to its complex
Resource: http://bioplex.hms.harvard.edu/

Genes (60):
PPP4C TRMT2A YJU2B JUN VIP ATF7 NDUFAF1 IQGAP1 ZNF232 YEATS4 WNT3A CLEC18A PPP2R1A TRIM35 PPP2R2A GTF2IRD1 PPP2CB FOXC1 ZFC3H1 SERTAD4 IER5 ZNF550 ZNF414 WNT7A RBM7
FOXD4L6 NCAPD3 C1orf87 SAXO5 ZNF263 IER2 CREB5 COP1 C5orf24 PPP2R1B PLEKHO2 ATF2 ZCCHC8 DMAP1 FOXD4 SGO2 LYG2 RAB11FIP5 ZNF785 ZBTB21 ECSIT SARNP PPP2CA TAFA3 FOXC2
CDCA4 PTPDC1 SKA3 CBLL2 MTREX WNT10B PPME1 GSTK1 PABIR1 FOXS1
